WP339 ESC Pluripotency Pathways
Mus musculus, miEAA, miRWalk Pathways mature

microRNAs (56):
mmu-miR-217-5p, mmu-miR-101a-3p, mmu-miR-150-5p, mmu-miR-93-5p, mmu-miR-124-3p, mmu-miR-297a-5p, mmu-miR-30e-5p, mmu-miR-136-5p, mmu-miR-106b-5p, mmu-miR-27b-3p, mmu-miR-324-3p, mmu-miR-149-5p, mmu-miR-126a-3p, mmu-miR-219a-5p, mmu-miR-425-5p, mmu-miR-301b-3p, mmu-miR-340-5p, mmu-miR-23b-3p, mmu-miR-7b-5p, mmu-miR-758-3p, mmu-miR-17-5p, mmu-miR-15a-5p, mmu-miR-362-5p, mmu-miR-34b-5p, mmu-miR-205-5p,
mmu-miR-155-5p, mmu-miR-26a-5p, mmu-miR-370-3p, mmu-miR-34c-5p, mmu-let-7c-5p, mmu-miR-486a-5p, mmu-miR-20a-5p, mmu-miR-122-5p, mmu-miR-451a, mmu-let-7b-5p, mmu-miR-24-3p, mmu-miR-135a-5p, mmu-miR-194-5p, mmu-miR-541-5p, mmu-miR-30a-5p, mmu-miR-184-3p, mmu-miR-18a-5p, mmu-miR-16-5p, mmu-miR-31-5p, mmu-miR-9-5p, mmu-miR-709, mmu-miR-181a-5p, mmu-miR-19b-3p, mmu-miR-223-3p, mmu-miR-214-3p,
mmu-miR-199a-3p, mmu-miR-449a-5p, mmu-miR-106a-5p, mmu-miR-21a-5p, mmu-miR-216a-5p, mmu-miR-200a-3p
